Organism: Homo sapiens
Source: Enrichr library Rummagene signatures
Set type: gene sets mined from supplementary tables of open-access papers
Resource: https://rummagene.com/

Labelled up (14):
ECT2, FOXM1, TRIP13, MAD2L1, CENPI, MELK, KIF23, BLM, BUB1, NCAPG2, FBXO5, TYMS, BRCA1, MCM3

Set: PMC5752532-oncotarget-08-109436-s005.xlsx-Up-The American Journal Of Pathology 1
Study: PMC5752532
